Gene list: BBSome
Species: Homo sapiens
Database: Harmonizome dataset COMPARTMENTS Text-mining Protein Localization Evidence Scores 2025
Description: A protein complex that associates with the primary cilium and is involved in cilium biogenesis; consists of seven conserved proteins: BBS1, BBS2, BBS4, BBS5, BBS7, BBS8 and BBS9. (Gene Ontology, GO_0034464)
Link: http://amigo.geneontology.org/amigo/term/GO:0034464
Set type: cellular component
Association: protein-cellular component associations from automated text-mining of biomedical literature
Measurement: association by text-mining

Genes (1000):
BBS1 BBS2 BBS7 BBS5 BBS4 BBS9 BBS10 BBS12 BBIP1 CEP290 IFT27 UCMA SSTR3 TTC8 IFT88 LZTFL1 RAB3IP TULP3 ARL13B IFT25 IFT172 IFT74 IFT20 RAB8A TTC21B
WDR19 MCHR1 NPHP1 SMOX RPGRIP1L IFT140 GPR161 MKS1 NPHP4 OFD1 ALMS1 KIF3A TMEM67 IFT22 IFT81 IFT57 AHI1 ARL3 IFT52 CC2D2A KIF17 IFT43 IFT80 IFT46 IQCB1
IFT38 INVS RPGR IFT70B WDR35 DYNC2H1 NPHP3 WDPCP SDCCAG8 RPGRIP1 PRKD2 CEP164 IFT54 IFT122 ARL13A RHOD PTCH1 PKD1 TCTN1 PKHD1 TMEM216 SHH CCDC28B B9D2 B9D1
DYNC2LI1 IFT56 NPY2R KIF3B TCTN2 KIF7 NEK8 GLI3 GRPR INPP5E CCP110 ARF4 HTR6 TMEM231 GLI1 DYNC2I1 RAB28 PDE6D CEP83 DYNC2I2 CEP19 GLI2 TTBK2 TULP1 RAB11A
KIAA0586 EYS SUFU NEK9 SCLT1 MC4R ENO2 ARL6 PCM1 SEPTIN2 RAB23 GAST CNTLN LCA5 PCNT TCTN3 GPNMB IFT70A CEP131 PRPH2 C2CD3 TRIM32 MKKS CEP89 RABL2B
TMEM237 DAW1 RABL2A FBF1 ARRB2 RABIF CEP41 RABEP1 KIFAP3 ROM1 NTS DYNLT2B RIPK2 INTU NIN CEP72 CPLANE1 UNC119 POMC RPE65 CPLANE2 CROCC CEP97 USH2A STX3
TKFC VANGL2 ABCA4 DYNLT1 ANKS6 CNGB1 LEP SCAPER ASAP1 FOXJ1 SST EVC2 EXOC5 CCT8 PRKD1 INS DZIP1 RFX2 RDH12 HDAC6 SPAG6 RP1L1 CBY1 CILK1 GAPDH
AGRP PRPF31 EVC CEP104 RFX1 FAM161A PKD1L1 ODF2 FUZ TMEM107 TUB SPATA7 ARRB1 UBXN10 KIF24 CCT5 TNPO1 CTNNB1 CEP43 CFAP36 CARD16 AIPL1 ARL2 NPY IQCE
PXDNL RSPH3 CCDC66 PDGFRA CSPP1 SSX2IP PDE6A PIBF1 DRC4 HYLS1 GNAT2 TMEM17 CCT2 EHD1 DVL1 ZFPM1 NEK1 GATD3 RFX3 CERKL NEFL RNF7 SERPINE2 KATNIP NMBR
OCRL CCT3 DISC1 TCP1 NDE1 IHH CCT4 ATXN10 FGA TMEM138 CRX MYC DNAI1 EFCAB7 GLIS2 TP53 MCIDAS TOM1L2 ADGRV1 PDE6B DRC2 DYNC1I2 EXOC6 GUCY2D CNGA1
ALPK3 PCARE ATAT1 DYNLL1 TBC1D32 KIF2A TRIP11 TGFB1 HERC4 CDK20 NEDD9 TUBD1 CNGB3 CHGA MRAP2 CFAP69 MTOR IMPG2 ELMOD1 NPY5R GMNC CIMAP3 SYP APP GRK1
EFHC1 PPY CETN1 AURKA DCDC2 INSR GSK3B PYDC1 AKT1 SYNGAP1 AGFG1 SH2B1 PLEK2 CEP120 ARF1 DVL2 PLEK BRS3 HYDIN MYO7A GRK7 DNAH5 KIAA0753 PPP1R12C DNAH11
CNGA3 RAB10 PLEKHA8 TSLIG3C DRD1 CEP162 ADCY6 ELMOD2 RAB8B DZIP1L TEX9 PRCD CEP170 NDEL1 RAB17 DNAAF1 CETN2 GCG CEP135 NEK2 RAB5A RCVRN SASS6 EGF HOOK2
PRKACB CCT6B SLCO6A1 CEP63 CCDC14 PRKCA PRKACG PNKD DYNLT3 MRLN CEP20 DNALI1 TUBE1 CCT7 MOK PLD5 CETN3 LGALS4 XPNPEP3 BEST1 CCDC13 VANGL1 UNC119B BDNF CCDC146
GP1BB MAGEL2 WNT5A CPAP TNF NR2E3 RHOA MAPT CEP152 PJA2 TEDC1 ADCY8 PLK1 TMEM218 POC1B EXOC4 CFAP20 LRGUK CPAMD8 ZNF423 RFX4 STAT3 ELMOD3 GFAP TTLL6
SIM1 LRBA DNAH9 DCTN1 ACE DDX59 GGA1 TXNDC15 TBL1X CALML6 PAX6 RCC1L SLC9C1 EGFR CFAP54 CRB3 IL6 KIF3C ARMC2 PCSK1 CALML4 TULP2 CALML3 CALML5 CALM3
CDC42 NOTO DNAH7 PHGDH PLK4 CEP250 PKD2L1 ANKMY2 PMCH RGS9BP DNAH8 BLOC1S2 SPAG16 APOE GOLPH3 NCAM1 FOXA2 CCNO RNF2 CEP350 AXIN2 DNAAF4 KCNV2 TRPV4 CLRN1
DVL3 TFRC CUL3 DCDC2B CACNA1F DYNLL2 CCT6A CCDC40 IGF1 DNAJB11 HNF1B GRK2 SEPTIN7 JADE1 WWP1 STAMBP STK11 ARFRP1 CELSR2 CEP76 GPR19 CYS1 ARL2BP CDHR1 DNAI2
NXNL1 ANKS3 WHRN STIL TTLL3 CFAP144 IMPDH1 GOLGA2 DLEC1 GLB1L2 CD4 CDH23 PARD6A PIK3CA ZNF513 STOML3 SRC PTPRC RBPMS2 RNF217 CIBAR1 DYNLRB1 DAND5 PRICKLE2 TERT
FFAR4 NRL HNF1A CC2D2B MYH14 PYY CD8A TOGARAM1 REEP6 PDE6C SLC22A14 TTC9C DRC5 ADCY5 IKBKG ZNF319 WDR31 KLHDC8A SCT ARR3 TYRP1 TRH MAF HSP90AA1 NANOG
AXIN1 USH1G ADCY10 DYNC1H1 KISS1R PCDH15 NUDCD2 TMEM217 ZPR1 FGF8 FCN2 IL1B MAPK3 TOPORS MERTK DNAH6 FAT4 PROM1 RAB6A NXPH4 SPEF2 AVIL TAC1 PTEN CCDC141
WNT3A IFNG NUDC AVPR2 GUCA1ANB-GUCA1A NINL PIK3CB GPR88 IFITM1 KISS1 KRTAP5-10 ARMC9 PIK3CG CFAP52 DYNLRB2 SPINK1 KCTD17 VWA3A LRRCC1 CLSTN1 CABYR TBC1D31 KLHL7 SNCA GHRL
USH1C NEU2 HSPA4 GNAQ RIC8B PRPF8 RGPD5 CIBAR2 HIPK2 NEK4 EXOC7 CADPS GNA13 MEGF8 LRRC45 RP9 RD3 CCDC39 TIAM2 TRAPPC3 EMX1 FGF4 RAB29 DEUP1 CCSAP
NANOS1 FCN1 PDE6H RLBP1 CEP78 DNAH2 NTRK2 STXBP1 PRPF4 TTLL10 LRAT ERBB2 GNGT1 OPN1SW RDH8 PITX2 CIMAP1A TBXA2R RET VCL GPR83 USP8 DTNBP1 SPAG7 ANKRD49
ARF5 JUN FGF5 IL10 EHD3 OR51E2 SOX2 AP1G1 PRPF6 RABEP2 PSG5 IGF1R RTTN TTC1 DAAM1 FGF10 HSP90AB1 RAPGEF5 MACF1 CASP3 CHEK2 VPS13B RAPGEF4 STRADB MGRN1
TSPO C3 SOCS3 NMNAT1 BSX GP9 ARL6IP5 ZBTB18 SMAD9 NUDT19 PRICKLE3 FGF9 FGFR2 NEK10 CYP4V2 TEKT2 KCNH1 MTSS1 PRPF40B GNA12 FGF18 FGF3 BICC1 KIF13B OXT
FSCN2 PRICKLE1 FCN3 TSC2 FGF7 CCDC28A ESR1 PDCL3 POU5F1 CCDC92 KRTAP23-1 PDE4C DRC10 CFAP221 CELSR1 KATNB1 CCND1 KIF19 WDR62 C1S SEPTIN9 ZNF141 LOC102724560 CCDC112 RILPL1
SDHC UCHL1 CCDC63 RALYL FGF16 WNT11 BOC CTSC CEP192 DNAAF10 FGF20 WASHC4 TEKT1 CDK5 CNGA2 IMPG1 FZR1 FGF17 CCDC136 KIT MAP9 CD99 HOMEZ DNAH1 FBN3
LRP5 TRPC7 NRGN ARF3 NES CDK5RAP2 ANKMY1 ELSPBP1 KRTAP20-3 RFX7 FGF6 FGF22 PRICKLE4 IL4 KRTAP21-3 INPP5B ANXA5 SNAP25 PIK3C3 EXOC3 POC5 CNTRL MAP2K1 RBFOX3 AREG
DNAAF11 AKAP9 CCDC18 SLC24A1 TTC39C EGFL8 GNAS DNTT SPAG17 ERICH3 PAX2 NME7 CLIP1 NKX2-2 FN1 LEPROT RAPGEF3 SLC4A5 CDK19 CACNA2D4 HIF1A IAPP PTCHD4 TMC6 KSR2
ARF6 UBXN7 WDR90 DCST2 CLTCL1 PRPF3 LEF1 KIF27 PSMD5 PRLHR SYN1 VWF ARMC3 KRTAP20-4 AGXT CTTN CACNA1B DAPP1 KRTAP22-2 CAV1 MAPRE3 WRAP73 GUCA1B FUT2 GYPE
SRSF6 EXOC3L2 ODF2L TRNP1 CABP4 RAB13 FTO MYCBPAP PSMD3 DHH KRTAP9-7 TRIM26 CLTC CD34 MARCHF7 FLNA NR5A1 HOOK3 KRTAP12-4 GANAB FGFR1 TBC1D20 ATM H3-3B EEA1
PIK3R4 ACY1 PPEF1 DNAAF3 KRTAP9-6 PRL MSLN CCDC138 EZR OLIG2 LOX GLB1 WFS1 RNASE12 BMP4 ATP12A CFTR ATP4A NPFFR1 CELSR3 OSTF1 S100B VHL FMR1 HCLS1
SNAP29 IL2 FAM149B1 TTC36 OTX2 CSNK1D GOLGA1 HPRT1 VPS72 PRPF38B IQUB CEP128 KRTAP19-7 AKAP1 PTRH2 NUMB UBR5 CHI3L1 ELOVL4 NYX GP1BA KBTBD6 FANCB DLX2 PDGFRB
ESCO2 KRTAP19-6 FGF13 SIX3 STK32A DYRK3 GAS1 TP53AIP1 PDZD7 TMEM256 NUMBL BCL2 RAB34 KRTAP19-8 C4A KCTD11 WNT9B SPICE1 CCDC47 EEF1A1 FGFR3 SLC26A11 PLP2 AQR BMPER
TUBB KRTAP19-4 TBC1D24 PSMD4 SDHB PECAM1 RPS6KA3 PHOSPHO2 NTRK1 TUBB2A AGTR2 PABPC1L2B CFAP47 EMX2 CACNA1C SLC14A2 PATJ DLX3 H3C7 KIAA1549 MC3R REM2 ACTL7B TPRA1 H3-5
H3-7 H3C13 ADRB2 H3-4 PRKAR1A SSTR5 CDK2 SERPINA1 UBC GDNF AP1M1 DIXDC1 SEPTIN5 C1D KALRN KCTD13 CCDC77 CDH17 FTHL17 KRTAP10-3 MAP4 PEBP1 PTGES2 KLLN EFCAB6
GPR156 CDKL1 SPAG1 CNTN3 PCNA DRD2 MPZ HAVCR1 CDX2 ASTE1 KRTAP29-1 USP33 CFAP298 FREM1 NMUR1 TRAPPC2 AP2A2 EXOC8 BACE1 CFAP92 OBI1 NME8 NKX6-1 HHIP TTLL1
GALNT11 NRAS MASP2 GCDH TMEM80 MED22 PTK2B MADCAM1 KIR3DL1 TARDBP ACP4 ESCO1 TTLL4 DNAAF19 NUDCD3 MASP1 SOX9 COLEC11 ACTRT1 GLP1R MYO5A NUP62 KRTAP10-11 STT3A ETV5
KLC1 ARL11 CFAP57 RPS6KB2 RCC1 SPEF1 DDI2 OPN1LW ARL4D PACRG PTK7 RSPH4A JAK2 CWC27 GHR CTCF SNRPN TBX6 SLC12A6 ANKRD6 PDGFA GUK1 OPN1MW3 TSG101 NBPF10
